vitamin D binding
Sus scrofa, Gene Ontology annotations

Binding to vitamin D, any of a group of related, fat-soluble compounds that are derived from delta-5,7 steroids and play a central role in calcium metabolism. Specific forms of vitamin D include calciferol (ergocalciferol; vitamin D2) and cholecalciferol (calciol; vitamin D3).

Identifier: GO:0005499
Parent terms: is a steroid binding; is a vitamin binding
Child terms with annotated genes: D3 vitamins binding (3)
Aspect: molecular function
Evidence codes: IBA biological aspect of ancestor; IEA electronic annotation

Genes annotated directly (2):
- GC (GC vitamin D binding protein): enables, IEA; IBA
- VDR (vitamin D receptor): enables, IBA

Further genes annotated to more specific terms (1):
- CYP2R1 (cytochrome P450 family 2 subfamily R member 1)
